regulation of action potential
Macaca mulatta, Gene Ontology annotations

Any process that modulates the frequency, rate or extent of action potential creation, propagation or termination. This typically occurs via modulation of the activity or expression of voltage-gated ion channels.

Identifier: GO:0098900
Parent terms: is a regulation of membrane potential; is a regulation of biological process
Regulates: regulates action potential
Child terms with annotated genes: regulation of skeletal muscle contraction via regulation of action potential (1); negative regulation of action potential (1); positive regulation of action potential (2); regulation of cardiac muscle cell action potential (17); regulation of membrane repolarization during action potential (3); regulation of neuronal action potential (7); regulation of action potential firing rate (2)
Aspect: biological process
Evidence codes: IEA electronic annotation

Genes annotated directly (3):
- KCNK16 (potassium two pore domain channel subfamily K member 16): involved in, IEA
- KCNB1 (potassium voltage-gated channel subfamily B member 1): involved in, IEA
- CD36 (CD36 molecule): involved in, IEA

Further genes annotated to more specific terms (31):
AKAP9, ANK2, CACNA1C, CALM3, CASQ2, CAV3, CTNNA3, DLG1, DSC2, DSG2, DSP, FGF12, FMR1, GBA1, GJA5, HCN4, JUP, KCNE3, KCNJ2, KCNK3, KCNK9, NALCN, NALF1, NPS, NPY2R,
PKP2, RANGRF, RNF207, RYR2, TRPM4, UNC80
